Organism: Homo sapiens
Source: MSigDB 2026.2.Hs, GO biological process

Members (6):
GRM5, SYT1, OPRK1, GDNF, CXCL12, CHRNB2

Gene list: GOBP_POSITIVE_REGULATION_OF_DOPAMINE_SECRETION
positive regulation of dopamine secretion
Exact source: GO:0033603
